Relations of Homo sapiens OR1E1 in curated interaction databases, through Pathway Commons

OR1E1 interacts with CCNYL1 (BioGRID) [PMID 33961781]; EMC4 (BioGRID) [PMID 33961781]; MUCL1 (BioGRID) [PMID 33961781].